# positive regulation of non-canonical wnt signaling pathway

Organism: Homo sapiens
Source: Harmonizome dataset GO Biological Process Annotations
Set type: biological process
Association: gene-biological process associations from curated gene annotations
Measurement: association by literature curation

Any process that activates or increases the frequency, rate or extent of non-canonical Wnt-activated signaling pathway. (Gene Ontology, GO_2000052)

Genes (9):
ABL1, ABL2, ANKRD6, DAB2, GPC3, MLLT3, NKD1, RSPO1, SFRP1

Link: http://amigo.geneontology.org/amigo/term/GO:2000052
